Gene list: GOBP_AMINOGLYCAN_METABOLIC_PROCESS
Species: Mus musculus
Database: MSigDB 2026.2.Mm, GO biological process
Description: aminoglycan metabolic process
Exact source: GO:0006022

Members (88):
Itih1, Tgds, Idua, Has1, Il1b, Xylt1, Fgf2, Stab2, Ctbs, Chil3, B3galt6, Hexb, Smpd3, Pxylp1, Chil5, Pdgfrb, Cd44, Hs3st1, Lyg1, B3gnt3, Hmmr, B4galt5, Chil4, Cln6, Hexa,
Hyal2, Slc9a1, Egf, Tnfaip6, B4galt7, Pglyrp3, Foxc1, Ndst2, Ccnd3, Ext2, Pglyrp4, B3gnt9, Lyve1, Il15, Ndst1, Pglyrp2, B3gnt4, Hyal4, Ovgp1, B3gat1, Chil6, Itih2, Ext1, Ugdh, Itih5,
Itih3, Lyg2, Sgsh, Chia1, Xylt2, Hyal1, Hs3st3a1, B3gnt6, Tgfb1, Pglyrp1, Pdgfb, Hs3st3b1, Chi3l1, Cemip, B3gat3, Naglu, Has3, Gns, B3gnt2, Nfkb1, Itih6, Hyal3, Chit1, Hyal5, Habp4,
B3gnt8, Spam1, Has2, Uxs1, Abcc5, Ids, Itih4, Ptger4, Cltc, Gusb, Hs3st2, Cemip2, Ap2a1
